Organism: Danio rerio
Source: Alliance of Genome Resources disease annotations
Evidence codes: IEA electronic annotation

Associated genes (1):
- myl13 (myosin, light chain 13): implicated via orthology, IEA based on MYL3 (Hsa)

Disease: hypertrophic cardiomyopathy 8
A familial hypertrophic cardiomyopathy that has material basis in homozygous or heterozygous mutation in the MYL3 gene.
Identifier: DOID:0110314
Synonyms: cardiomyopathy, familial hypertrophic, 8; cardiomyopathy hypertrophic mid-left ventricular chamber type 1; CMH8
Parent terms: is a familial hypertrophic cardiomyopathy
